GOBP_RESPONSE_TO_CAMP
Mus musculus, MSigDB 2026.2.Mm, GO biological process

response to cAMP

Exact source: GO:0051591

Members (100):
- Aanat (arylalkylamine N-acetyltransferase)
- Adgrf1 (adhesion G protein-coupled receptor F1)
- Adipoq (adiponectin, C1Q and collagen domain containing)
- Agxt (alanine-glyoxylate aminotransferase)
- Ahr (aryl-hydrocarbon receptor)
- Akap6 (A kinase anchor protein 6)
- Akap7 (A kinase anchor protein 7)
- Akap9 (A kinase anchor protein 9)
- Alas1 (aminolevulinic acid synthase 1)
- Aldh3a1 (aldehyde dehydrogenase family 3, subfamily A1)
- Aqp1 (aquaporin 1)
- Aqp9 (aquaporin 9)
- Areg (amphiregulin)
- Ass1 (argininosuccinate synthetase 1)
- Atp5po (ATP synthase peripheral stalk subunit OSCP)
- Birc2 (baculoviral IAP repeat-containing 2)
- Braf (B-Raf proto-oncogene, serine/threonine kinase)
- Bsg (basigin)
- Carm1 (coactivator-associated arginine methyltransferase 1)
- Cdk2 (cyclin dependent kinase 2)
- Cdo1 (cysteine dioxygenase 1, cytosolic)
- Cftr (CF transmembrane conductance regulator)
- Cited1 (Cbp/p300-interacting transactivator with Glu/Asp-rich carboxy-terminal domain 1)
- Cnga3 (cyclic nucleotide gated channel alpha 3)
- Col1a1 (collagen, type I, alpha 1)
- Cps1 (carbamoyl-phosphate synthetase 1)
- Crem (cAMP responsive element modulator)
- Crhbp (corticotropin releasing hormone binding protein)
- Crtc1 (CREB regulated transcription coactivator 1)
- Crtc2 (CREB regulated transcription coactivator 2)
- Crtc3 (CREB regulated transcription coactivator 3)
- Cyp27b1 (cytochrome P450, family 27, subfamily b, polypeptide 1)
- Dgkq (diacylglycerol kinase, theta)
- Dmtn (dematin actin binding protein)
- Duox1 (dual oxidase 1)
- Duox2 (dual oxidase 2)
- Dusp1 (dual specificity phosphatase 1)
- Eef2k (eukaryotic elongation factor-2 kinase)
- Ezr (ezrin)
- Fbp1 (fructose bisphosphatase 1)
- Fdx1 (ferredoxin 1)
- Fos (Fos proto-oncogene, AP-1 transcription factor subunit)
- Fosb (Fos B proto-oncogene, AP-1 transcription factor subunit)
- Gata1 (GATA binding protein 1)
- Gm45837
- Got1 (glutamic-oxaloacetic transaminase 1, soluble)
- Gpd1 (glycerol-3-phosphate dehydrogenase 1 (soluble))
- Hcn1 (hyperpolarization activated cyclic nucleotide gated potassium channel 1)
- Hcn2 (hyperpolarization-activated, cyclic nucleotide-gated K+ 2)
- Hcn3 (hyperpolarization-activated, cyclic nucleotide-gated K+ 3)
- Hcn4 (hyperpolarization-activated, cyclic nucleotide-gated K+ 4)
- Hmga1 (high mobility group AT-hook 1)
- Hmgcs2 (3-hydroxy-3-methylglutaryl-Coenzyme A synthase 2)
- Igfbp5 (insulin-like growth factor binding protein 5)
- Inhbb (inhibin beta-B)
- Inpp5k (inositol polyphosphate 5-phosphatase K)
- Ins1 (insulin I)
- Itpr1 (inositol 1,4,5-trisphosphate receptor 1)
- Itpr2 (inositol 1,4,5-triphosphate receptor 2)
- Itpr3 (inositol 1,4,5-triphosphate receptor 3)
- Jun (Jun proto-oncogene, AP-1 transcription factor subunit)
- Kcne1 (potassium voltage-gated channel, Isk-related subfamily, member 1)
- Kcnq1 (potassium voltage-gated channel, subfamily Q, member 1)
- Lncbate10 (brown adipose tissue enriched long noncoding RNA 10)
- Mmp19 (matrix metallopeptidase 19)
- Ndufs4 (NADH:ubiquinone oxidoreductase core subunit S4)
- Oxt (oxytocin)
- Pax4 (paired box 4)
- Pck1 (phosphoenolpyruvate carboxykinase 1, cytosolic)
- Pde4d (phosphodiesterase 4D, cAMP specific)
- Penk (preproenkephalin)
- Per1 (period circadian clock 1)
- Pik3cg (phosphatidylinositol-4,5-bisphosphate 3-kinase catalytic subunit gamma)
- Pik3r1 (phosphoinositide-3-kinase regulatory subunit 1)
- Pkd2 (polycystin 2, transient receptor potential cation channel)
- Pklr (pyruvate kinase liver and red blood cell)
- Pnpt1 (polyribonucleotide nucleotidyltransferase 1)
- Pygm (muscle glycogen phosphorylase)
- Rap1a (Rap1a member of RAS oncogene family)
- Rap1b (RAS related protein 1b)
- Rapgef1 (Rap guanine nucleotide exchange factor (GEF) 1)
- Rapgef2 (Rap guanine nucleotide exchange factor (GEF) 2)
- Rapgef3 (Rap guanine nucleotide exchange factor (GEF) 3)
- Ren1 (renin 1 structural)
- Rplp0 (ribosomal protein lateral stalk subunit P0)
- Slc26a3 (solute carrier family 26, member 3)
- Slc26a6 (solute carrier family 26, member 6)
- Slc6a3 (solute carrier family 6 (neurotransmitter transporter, dopamine), member 3)
- Slc8a1 (solute carrier family 8 (sodium/calcium exchanger), member 1)
- Slc8a3 (solute carrier family 8 (sodium/calcium exchanger), member 3)
- Srebf1 (sterol regulatory element binding transcription factor 1)
- Star (steroidogenic acute regulatory protein)
- Stc1 (stanniocalcin 1)
- Tat (tyrosine aminotransferase)
- Tifab (TRAF-interacting protein with forkhead-associated domain, family member B)
- Top1 (topoisomerase (DNA) I)
- Tyr (tyrosinase)
- Vgf (VGF nerve growth factor inducible)
- Wnt10b (WNT family member 10B)
- Zfp36l1 (zinc finger protein 36, C3H type-like 1)
